Organism: Mus musculus
Source: miEAA, miRWalk GO mature

microRNAs (12):
mmu-miR-149-5p, mmu-miR-190a-5p, mmu-miR-19b-3p, mmu-miR-301b-3p, mmu-miR-30e-5p, mmu-miR-340-5p, mmu-miR-34b-5p, mmu-miR-425-5p, mmu-miR-541-5p, mmu-miR-758-3p, mmu-miR-7b-5p, mmu-miR-9-5p

microRNA set: GO0050805 negative regulation of synaptic transmission
